# hsa-miR-642b

Organism: Homo sapiens
Source: Harmonizome dataset TargetScan Predicted Conserved microRNA Targets
Set type: microRNA
Association: target gene-microRNA associations predicted using conserved miRNA seed sequences
Measurement: association by computational motif search

Genes (247):
CBL, EML6, USO1, BCOR, USP27X, PDCD10, BCL2L2-PABPN1, PABPN1, CEP63, ABHD17B, SYT17, DIP2C, AFDN, COXFA4, DHX32, ATXN3, NSG1, RSBN1L, TMEM139, ATP8B1, ARSB, NCOA7, NNAT, FAM43B, SLITRK4,
TXNDC15, FRK, GTF3C4, SH3RF1, MPLKIP, SERP1, LRRN2, PTEN, IFNG, BEX3, ADGRL4, PHF19, ANO5, RAP1GAP2, HNRNPU, KRT75, C7, CPLX2, USP31, STMN2, TFEC, SCARB2, PCDH18, ZNF449, UBAP2L,
NOL4L, ITGB1BP1, USP33, TMX3, NIPA2, TMPO, ITGB8, ST8SIA3, EVA1A, AP3M1, NRXN2, CYLD, SAR1B, SERPINE1, C11orf91, COPS2, WWC3, PTPRN2, AGO4, FUT4, HMGB1, ABCA1, ASCL1, CISH, AFF4,
LOXL2, RTL9, QKI, CELF2, KLF6, ACVR1C, MTUS1, INHBB, DDX50, HNRNPUL2, FST, FHAD1, LSAMP, PEX13, ZNF474, OAZ2, PPARGC1A, NXPH1, SRSF1, YRDC, DDHD1, ZEB1, EGR1, FOXO4, AP3D1,
PPP2R1A, NSG2, RBX1, CLK4, RABGAP1, TCF12, AMPH, VAT1, CXADR, MTF2, NR3C1, DUSP16, TIA1, GRID1, SATB1, RBM15B, SSX2IP, TEAD1, MCFD2, ANKRD34A, SPOCK2, MXD1, MINDY2, RELN, DBT,
LMO4, BCL11B, CREBZF, NIPAL2, C11orf16, TRPM7, GNS, PPP4R3A, SPATS2L, CPNE8, GABRB3, APPBP2, SESTD1, ATP1B2, LMO3, NFX1, PRELID3B, HIPK3, RTN1, ECE1, FOXJ3, QSER1, NPAS3, ANKFY1, FGF9,
DPYSL5, WDFY3, GDI1, PPFIBP2, MYO5A, MARCHF6, ZBTB43, CABLES1, ZNF282, HYPK, SAP130, AGAP2, ZNF641, TBL1X, PGCKA1, PTPN5, SRGAP1, AGAP1, MSL2, PCYT1B, EPHA5, SOCS3, KPNA1, OPCML, NUDCD3,
PSMA5, HDLBP, TXNIP, CCDC50, PIK3C2B, CASK, NRXN3, DCAF12, MAPK10, BEND4, WWP2, CSNK1G1, CHRDL1, PTCH1, TARDBP, ACVR2B, C6orf89, SYNCRIP, XPO4, DICER1, FZD4, MAPRE3, PAK2, STAT5B, PJA2,
IQSEC2, ATP9A, RBM12, CTNND1, POU4F1, ZNF148, PCDH11Y, FOXP1, ABCA12, MBTD1, ZKSCAN8, HCFC2, SYT4, RIMKLA, DYRK1A, TM9SF3, ANTXR2, SETD1B, ADARB2, DLG3, NFIA, LPP, SPARC, PTPRO, GRIA1,
SLC48A1, PAG1, LARP4, BCL2L11, FLRT2, ST8SIA2, SERBP1, PEG3, RNF169, FOXN3, PDP2, PHF21A, CGNL1, DNM3, MTF1, EFCAB14, CREB1, ILDR2, ZC3H12B, MNT, KIAA1549L, FOXP4

Link: http://www.targetscan.org/cgi-bin/targetscan/vert_70/targetscan.cgi?mirg=hsa-miR-642b
